# regulation of chemokine production (GO:0032642)

Organism: Mus musculus
Source: miEAA, GO Annotations indirect mature

microRNAs (18):
mmu-miR-329-3p, mmu-miR-297b-3p, mmu-miR-466f-3p, mmu-miR-362-3p, mmu-miR-467f, mmu-miR-466i-5p, mmu-miR-466d-3p, mmu-miR-134-5p, mmu-miR-466k, mmu-miR-466e-3p, mmu-miR-669m-3p, mmu-miR-466d-5p, mmu-miR-466i-3p, mmu-miR-466a-3p, mmu-miR-466l-5p, mmu-miR-466n-3p, mmu-miR-467g, mmu-miR-669f-3p
